axonemal doublet microtubule
Canis lupus familiaris, Gene Ontology annotations

A cellular anatomical entity that is part of an axoneme consisting of a doublet microtubule.

Identifier: GO:0097545
Synonyms: axonemal outer doublet; axoneme outer doublet
Parent terms: is a cellular anatomical structure; part of axoneme
Child terms with annotated genes: A axonemal microtubule (31); axonemal microtubule doublet inner sheath (33)
Aspect: cellular component
Evidence codes: IEA electronic annotation

Genes annotated directly (1):
- DRC3 (dynein regulatory complex subunit 3): located in, IEA

Further genes annotated to more specific terms (33):
- ENKUR (enkurin, TRPC channel interacting protein)
- SPACA9 (sperm acrosome associated 9)
- SPMIP10 (sperm microtubule inner protein 10)
- CFAP276 (cilia and flagella associated protein 276)
- EFHB (EF-hand domain family member B)
- SPMIP11 (sperm microtubule inner protein 11)
- TEKT1 (tektin 1)
- RIBC2 (RIB43A domain with coiled-coils 2)
- CFAP90 (cilia and flagella associated protein 90)
- SPMIP8 (sperm microtubule inner protein 8)
- PACRG (parkin coregulated)
- CFAP77 (cilia and flagella associated protein 77)
- CFAP52 (cilia and flagella associated protein 52)
- SPMIP6 (sperm microtubule inner protein 6)
- CFAP20 (cilia and flagella associated protein 20)
- NME7 (NME/NM23 family member 7)
- MNS1 (meiosis specific nuclear structural 1)
- EFHC2 (EF-hand domain containing 2)
- CIMIP2A (ciliary microtubule inner protein 2A)
- SPMIP9 (sperm microtubule inner protein 9)
- TEKT5 (tektin 5)
- TEKTIP1 (tektin bundle interacting protein 1)
- TEKTL1 (tektin like 1)
- CFAP107 (cilia and flagella associated protein 107)
- RIBC1 (RIB43A domain with coiled-coils 1)
- CIMIP2C (ciliary microtubule inner protein 2C)
- TEKT3 (tektin 3)
- CFAP161 (cilia and flagella associated protein 161)
- DUSP21 (dual specificity phosphatase 21)
- CFAP95 (cilia and flagella associated protein 95)
- CFAP210 (cilia and flagella associated protein 210)
- TSSK6 (testis specific serine kinase 6)
- PIERCE2 (piercer of microtubule wall 2)
